Organism: Homo sapiens
Source: Harmonizome dataset Pathway Commons Protein-Protein Interactions
Set type: interacting protein
Association: protein-protein associations from low-throughput or high-throughput protein-protein interaction data
Measurement: association by data aggregation

Genes (3):
- MMP9 (matrix metallopeptidase 9)
- CXCR2 (C-X-C motif chemokine receptor 2)
- CXCR1 (C-X-C motif chemokine receptor 1)

Set: CXCL5
chemokine (C-X-C motif) ligand 5. This gene encodes a protein that is a member of the CXC subfamily of chemokines. Chemokines, which recruit and activate leukocytes, are classified by function (inflammatory or homeostatic) or by structure. This protein is proposed to bind the G-protein coupled receptor chemokine (C-X-C motif) receptor 2 to recruit neutrophils, to promote angiogenesis and to remodel connective tissues. This protein is thought to play a role in cancer cell proliferation, migration, and invasion. [provided by RefSeq, May 2013] (NCBI Entrez Gene Database, 6374)
Link: http://www.ncbi.nlm.nih.gov/gene/6374
